# Posterior subcapsular cataract

Organism: Homo sapiens
Source: DisGeNET, all sources
Class: Disease or Syndrome

Score 0.3 or more (8):
CHMP4B, EPHA2, PITX3, CRYAB, CRYBA1, GJA3, MIP, PANK4

Score 0.1 to 0.3 (11):
GJA8, TONSL, OAT, RBP3, TULP1, USH2A, IMPG2, ZNF408, OPA3, SPRTN, REEP6

Score below 0.1, mostly text-mined (48):
- MET (MET proto-oncogene, receptor tyrosine kinase)
- PSC (Cholangitis, primary sclerosing)
- TP53 (tumor protein p53)
- ACAD8 (acyl-CoA dehydrogenase family member 8)
- PNPLA3 (patatin like domain 3, 1-acylglycerol-3-phosphate O-acyltransferase)
- ACVR1 (activin A receptor type 1)
- CFB (complement factor B)
- CASP3 (caspase 3)
- CD47 (CD47 molecule)
- CRK (CRK proto-oncogene, adaptor protein)
- CRYBB2 (crystallin beta B2)
- MAPK14 (mitogen-activated protein kinase 14)
- DCT (dopachrome tautomerase)
- F3 (coagulation factor III, tissue factor)
- GSTT1 (glutathione S-transferase theta 1)
- HLA-DOA (major histocompatibility complex, class II, DO alpha)
- HSF4 (heat shock transcription factor 4)
- IL6 (interleukin 6)
- CXCL8 (C-X-C motif chemokine ligand 8)
- LAMA3 (laminin subunit alpha 3)
- LSS (lanosterol synthase)
- MME (membrane metalloendopeptidase)
- MMP2 (matrix metallopeptidase 2)
- MMP9 (matrix metallopeptidase 9)
- MMP14 (matrix metallopeptidase 14)
- NFE2L2 (NFE2 like bZIP transcription factor 2)
- NUCB1 (nucleobindin 1)
- PAEP (progestagen associated endometrial protein)
- PIK3CD (phosphatidylinositol-4,5-bisphosphate 3-kinase catalytic subunit delta)
- MAPK1 (mitogen-activated protein kinase 1)
- MAPK3 (mitogen-activated protein kinase 3)
- RLN2 (relaxin 2)
- STATH (statherin)
- WRN (WRN RecQ like helicase)
- AIMP2 (aminoacyl tRNA synthetase complex interacting multifunctional protein 2)
- ARID1A (AT-rich interaction domain 1A)
- ADAM9 (ADAM metallopeptidase domain 9)
- GRAP2 (GRB2 related adaptor protein 2)
- PRDX6 (peroxiredoxin 6)
- FGF19 (fibroblast growth factor 19)
- AHSA1 (activator of HSP90 ATPase activity 1)
- RNF19A (ring finger protein 19A, RBR E3 ubiquitin protein ligase)
- POLDIP2 (DNA polymerase delta interacting protein 2)
- CD274 (CD274 molecule)
- IL23A (interleukin 23 subunit alpha)
- TM6SF2 (transmembrane 6 superfamily member 2)
- HAMP (hepcidin antimicrobial peptide)
- MIR21 (microRNA 21)

UMLS: C0858617
